Set: HP_ANTI_ISLET_ANTIGEN_2_ANTIBODY_POSITIVITY
Species: Homo sapiens
Database: MSigDB 2026.2.Hs, Human Phenotype Ontology
Description: Anti-islet antigen-2 antibody positivity. The presence of autoantibodies (immunoglobulins) in the serum that react against tyrosine phosphatase IA-2. [https://orcid.org/0000-0002-3387-1836, PMID:9693976]
Exact source: HP:0034063

Members (5):
CD274 DNAJC3 DUT FCGR2C PDCD1
